# ribosome binding

Organism: Homo sapiens
Source: Harmonizome dataset GO Molecular Function Annotations 2023
Set type: molecular function
Association: gene-molecular function associations from curated gene annotations
Measurement: association by literature curation

Interacting selectively and non-covalently with any part of a ribosome. (Gene Ontology, GO_0043022)

Genes (86):
ABCE1, BAG6, C1QBP, CCDC47, CPEB1, CPEB2, CPEB3, CPEB4, CPSF6, DDX3X, DHX29, DHX33, DHX9, DNAJC2, EEF2, EFNA1, EIF1, EIF1B, EIF2S1, EIF3C, EIF6, ERAL1, ERI1, ETF1, FMR1,
G3BP1, GCN1, GEMIN5, GTPBP6, GUF1, IFRD2, IGHMBP2, LARP1, LIN28A, LTN1, MAIP1, MALSU1, MAP3K20, MRPS27, MRRF, MTIF2, MTIF3, MTRES1, MTRFR, NAA10, NAA15, NAA16, NCLN, NEMF, NMD3,
NME1, NOMO1, NOMO2, NOMO3, NPM1, OXA1L, PELO, PIM1, PTCD3, PYM1, RACK1, RBM3, RPSA, SBDS, SEC61A1, SEC61A2, SEC61B, SEC61G, SERBP1, SHFL, SLFN12, SLFN14, SRP19, SRP68, SRP72,
TMCO1, TMEM147, TMEM223, TTC5, UNG, UQCC5, USP16, YTHDF1, YTHDF3, ZC3H12A, ZNF598

Link: http://amigo.geneontology.org/amigo/term/GO:0043022
